# Cerebellum (part 5 of 5)

Organism: Homo sapiens
Source: Enrichr library Jensen TISSUES
Set type: genes or proteins expressed in a tissue or cell type
Resource: http://tissues.jensenlab.org/

Genes, continued:
SOX6, SOX7, SOX8, SOX9, SP1, SP100, SP110, SP2, SP3, SP4, SP6, SP7, SP8, SP9, SPACA9, SPAG1, SPAG11B, SPAG16, SPAG17, SPAG4, SPAG5, SPAG7, SPAG8, SPAG9, SPANXB1,
SPANXC, SPANXD, SPANXN4, SPARC, SPARCL1, SPART, SPAST, SPATA12, SPATA16, SPATA17, SPATA18, SPATA2, SPATA20, SPATA21, SPATA24, SPATA25, SPATA2L, SPATA3, SPATA31D1, SPATA31E1, SPATA31F1, SPATA31G1, SPATA31H1, SPATA31J1, SPATA32,
SPATA33, SPATA45, SPATA46, SPATA6, SPATA6L, SPATA7, SPATA9, SPATC1, SPATC1L, SPATS2, SPATS2L, SPC25, SPCS1, SPCS2, SPDL1, SPDYC, SPDYE1, SPDYE2, SPDYE3, SPDYE4, SPECC1, SPECC1L, SPEF1, SPEG, SPEM2,
SPEN, SPG11, SPG21, SPG7, SPHAR, SPHK1, SPHK2, SPHKAP, SPI1, SPIC, SPICE1, SPIDR, SPIN1, SPIN2A, SPIN2B, SPIN4, SPINDOC, SPINK1, SPINK13, SPINK4, SPINK6, SPINK8, SPINT1, SPINT2, SPIRE1,
SPIRE2, SPMAP1, SPMIP2, SPMIP3, SPMIP4, SPMIP5, SPMIP6, SPMIP7, SPMIP9, SPNS1, SPNS2, SPNS3, SPOCK1, SPOCK2, SPOCK3, SPON2, SPOP, SPOPL, SPOUT1, SPP1, SPPL2A, SPPL2C, SPPL3, SPR, SPRED1,
SPRED2, SPRING1, SPRR1A, SPRTN, SPRY1, SPRY2, SPRY3, SPRY4, SPRYD3, SPRYD4, SPRYD7, SPSB1, SPSB3, SPTA1, SPTAN1, SPTB, SPTBN1, SPTBN2, SPTBN4, SPTLC1, SPTLC2, SPTLC3, SPTSSA, SPTSSB, SPTY2D1,
SPX, SPZ1, SQLE, SQOR, SQSTM1, SRA1, SRARP, SRBD1, SRC, SRCAP, SRCIN1, SRD5A1, SRD5A3, SREBF1, SREBF2, SREK1, SREK1IP1, SRF, SRFBP1, SRGAP1, SRGAP2, SRGAP3, SRGN, SRI, SRL,
SRM, SRMS, SRP14, SRP19, SRP54, SRP68, SRP72, SRP9, SRPK1, SRPK2, SRPK3, SRPRA, SRPX, SRPX2, SRR, SRRD, SRRM1, SRRM2, SRRM3, SRRM4, SRRM5, SRRT, SRSF1, SRSF10, SRSF11,
SRSF2, SRSF3, SRSF4, SRSF5, SRSF6, SRSF7, SRSF9, SRXN1, SS18, SS18L1, SS18L2, SSB, SSBP1, SSBP2, SSBP3, SSBP4, SSC4D, SSC5D, SSH1, SSH2, SSH3, SSMEM1, SSNA1, SSPN, SSR1,
SSR2, SSR3, SSR4, SSRP1, SSTR1, SSTR2, SSTR3, SSU72, SSX2IP, SSX4, ST13, ST14, ST18, ST20, ST3GAL1, ST3GAL2, ST3GAL3, ST3GAL5, ST3GAL6, ST6GAL2, ST6GALNAC1, ST6GALNAC4, ST6GALNAC6, ST7, ST7-OT4,
ST7L, ST8SIA1, ST8SIA2, ST8SIA3, ST8SIA4, ST8SIA5, ST8SIA6, STAB1, STAB2, STAC, STAC2, STAG1, STAG2, STAG3, STAM, STAM2, STAMBP, STAMBPL1, STAP1, STAP2, STAR, STARD10, STARD13, STARD3, STARD3NL,
STARD4, STARD5, STARD6, STARD7, STARD8, STARD9, STAT1, STAT2, STAT3, STAT4, STAT5A, STAT5B, STAT6, STAU1, STAU2, STBD1, STC2, STEAP1, STEAP2, STEAP3, STEEP1, STIM1, STIM2, STIMATE-MUSTN1, STIP1,
STK10, STK11, STK11IP, STK16, STK17A, STK17B, STK25, STK26, STK32A, STK32B, STK32C, STK33, STK35, STK36, STK38, STK38L, STK39, STK4, STK40, STMN1, STMN2, STMN3, STMN4, STN1, STOM,
STOML1, STOML2, STOML3, STON1, STON2, STOX1, STOX2, STPG1, STPG4, STRA13, STRADB, STRAP, STRBP, STRC, STRIP1, STRIP2, STRN, STRN3, STRN4, STS, STT3A, STT3B, STUB1, STX10, STX11,
STX12, STX16, STX17, STX18, STX19, STX1A, STX1B, STX2, STX3, STX4, STX5, STX6, STX7, STX8, STXBP1, STXBP3, STXBP4, STXBP5, STXBP5L, STXBP6, STYK1, STYX, STYXL1, STYXL2, SUB1,
SUCLA2, SUCLG1, SUCO, SUDS3, SUFU, SUGCT, SUGP1, SUGP2, SUGT1, SULF2, SULT1A1, SULT1A2, SULT1A3, SULT1B1, SULT1C3, SULT1E1, SULT2B1, SULT4A1, SUMF1, SUMF2, SUMO1, SUMO2, SUMO3, SUMO4, SUN1,
SUN2, SUN3, SUOX, SUPT16H, SUPT20H, SUPT3H, SUPT4H1, SUPT5H, SUPT6H, SUPT7L, SUPV3L1, SURF1, SURF2, SURF4, SURF6, SUSD1, SUSD2, SUSD3, SUSD4, SUSD6, SUV39H1, SUZ12, SV2A, SV2B, SV2C,
SVBP, SVEP1, SVIL, SVIP, SVOP, SVOPL, SWI5, SWSAP1, SWT1, SYAP1, SYBU, SYCE1, SYCE3, SYCN, SYCP2, SYCP2L, SYCP3, SYDE1, SYDE2, SYF2, SYK, SYMPK, SYN1, SYN3, SYNC,
SYNCRIP, SYNDIG1, SYNDIG1L, SYNE1, SYNE2, SYNGAP1, SYNGR1, SYNGR2, SYNGR3, SYNGR4, SYNJ1, SYNJ2, SYNJ2BP, SYNPO, SYNPO2L, SYNPR, SYNRG, SYP, SYPL1, SYPL2, SYS1, SYT1, SYT10, SYT11, SYT12,
SYT13, SYT14, SYT15, SYT17, SYT2, SYT3, SYT4, SYT5, SYT6, SYT7, SYT8, SYT9, SYTL1, SYTL2, SYTL3, SYTL4, SYVN1, SZRD1, SZT2, TAAR5, TAB1, TAB2, TAB3, TAC1, TAC3,
TAC4, TACC1, TACC2, TACC3, TACO1, TACR3, TADA1, TADA2A, TADA2B, TADA3, TAF1, TAF10, TAF11, TAF12, TAF13, TAF15, TAF1A, TAF1C, TAF1D, TAF1L, TAF2, TAF3, TAF4, TAF4B, TAF5,
TAF5L, TAF6, TAF6L, TAF7, TAF7L, TAF8, TAF9, TAF9B, TAFA1, TAFA2, TAFA3, TAFA4, TAFA5, TAFAZZIN, TAGAP, TAGLN, TAGLN3, TAL1, TALDO1, TAMALIN, TAMM41, TANC1, TANC2, TANGO2, TANGO6,
TANK, TAOK1, TAOK2, TAOK3, TAP1, TAPBP, TAPBPL, TAPT1, TARBP1, TARBP2, TARDBP, TARS1, TARS2, TARS3, TAS1R1, TAS2R1, TAS2R10, TAS2R14, TAS2R3, TAS2R39, TAS2R42, TAS2R46, TAS2R50, TASOR, TASOR2,
TASP1, TATDN1, TATDN2, TATDN3, TAX1BP1, TAX1BP3, TBATA, TBC1D1, TBC1D10A, TBC1D10B, TBC1D12, TBC1D13, TBC1D14, TBC1D15, TBC1D16, TBC1D17, TBC1D19, TBC1D2, TBC1D20, TBC1D21, TBC1D22A, TBC1D22B, TBC1D23, TBC1D24, TBC1D25,
TBC1D26, TBC1D2B, TBC1D3, TBC1D30, TBC1D31, TBC1D32, TBC1D3B, TBC1D3C, TBC1D3F, TBC1D3H, TBC1D4, TBC1D5, TBC1D7, TBC1D8, TBC1D8B, TBC1D9, TBC1D9B, TBCA, TBCB, TBCC, TBCCD1, TBCD, TBCE, TBCEL, TBCK,
TBK1, TBKBP1, TBL1X, TBL1XR1, TBL1Y, TBL2, TBL3, TBP, TBPL1, TBPL2, TBR1, TBX10, TBX15, TBX19, TBX2, TBX21, TBX22, TBX3, TBX4, TBX5, TBXAS1, TBXT, TC2N, TCAF1, TCAF2,
TCAIM, TCAP, TCEA1, TCEA2, TCEA3, TCEAL1, TCEAL2, TCEAL3, TCEAL4, TCEAL5, TCEAL7, TCEAL8, TCEAL9, TCEANC2, TCERG1, TCF12, TCF15, TCF20, TCF21, TCF23, TCF25, TCF3, TCF4, TCF7, TCF7L1,
TCF7L2, TCFL5, TCHH, TCHP, TCIM, TCL1B, TCN1, TCN2, TCOF1, TCP1, TCP10L, TCP10L2, TCP11L1, TCP11L2, TCTA, TCTN1, TCTN3, TDG, TDO2, TDP1, TDP2, TDRD1, TDRD10, TDRD12, TDRD15,
TDRD3, TDRD5, TDRD7, TDRD9, TDRKH, TDRP, TEAD1, TEAD3, TEC, TECPR1, TECPR2, TECR, TECRL, TEDC1, TEF, TEFM, TEK, TEKT1, TEKT2, TEKT4, TEKTIP1, TELO2, TENM1, TENM2, TENM3,
TENT2, TENT4A, TENT4B, TENT5A, TEP1, TEPSIN, TERB1, TERB2, TERF1, TERF2, TERF2IP, TERT, TES, TESC, TESK1, TESK2, TESMIN, TET1, TET2, TET3, TEX10, TEX11, TEX12, TEX13B, TEX14,
TEX15, TEX2, TEX22, TEX26, TEX261, TEX29, TEX35, TEX47, TEX56P, TEX9, TF, TFAM, TFAP2A, TFAP2B, TFAP2C, TFAP2D, TFAP2E, TFAP4, TFB1M, TFB2M, TFCP2, TFCP2L1, TFDP1, TFDP2, TFE3,
TFEB, TFEC, TFF1, TFG, TFIP11, TFPI, TFPT, TFR2, TFRC, TGDS, TGFA, TGFB1I1, TGFB2, TGFB3, TGFBI, TGFBR1, TGFBR3, TGFBRAP1, TGIF1, TGIF2, TGM2, TGM3, TGM4, TGM5, TGM6,
TGM7, TGOLN2, TGS1, TH, THADA, THAP10, THAP11, THAP12, THAP3, THAP4, THAP5, THAP7, THAP9, THBS1, THBS2, THBS3, THBS4, THEM6, THEMIS2, THG1L, THOC1, THOC2, THOC3, THOC5, THOC6,
THOC7, THOP1, THPO, THRA, THRAP3, THRB, THRSP, THSD1, THSD4, THSD7B, THTPA, THUMPD1, THUMPD2, THUMPD3, THY1, THYN1, TIA1, TIAL1, TIAM1, TIAM2, TICAM1, TIFA, TIGAR, TIGD1, TIGD1L2,
TIGD3, TIGD4, TIGD5, TIGD6, TIGD7, TIMCC, TIMD4, TIMELESS, TIMM10, TIMM10B, TIMM13, TIMM17A, TIMM17B, TIMM21, TIMM22, TIMM23B, TIMM29, TIMM44, TIMM50, TIMM8A, TIMM8B, TIMM9, TIMMDC1, TIMP1, TIMP2,
TIMP3, TIMP4, TINAG, TINF2, TIPARP, TIPE2, TIPE3, TIPRL, TIRAP, TJAP1, TJP1, TJP2, TJP3, TK1, TK2, TKFC, TKT, TKTL1, TLCD1, TLCD3A, TLCD3B, TLCD4, TLCD5, TLE1, TLE2,
TLE3, TLE4, TLE5, TLK1, TLK2, TLL1, TLN1, TLN2, TLR3, TLR4, TLR5, TLR9, TLX3, TM2D1, TM2D2, TM2D3, TM4SF1, TM4SF4, TM4SF5, TM6SF1, TM6SF2, TM7SF2, TM7SF3, TM9SF1, TM9SF2,
TM9SF3, TM9SF4, TMA16, TMA7, TMBIM1, TMBIM6, TMC1, TMC2, TMC3, TMC5, TMC6, TMC7, TMCC1, TMCC2, TMCC3, TMCO1, TMCO6, TMED1, TMED10, TMED2, TMED3, TMED4, TMED5, TMED6, TMED8,
TMED9, TMEFF2, TMEM100, TMEM102, TMEM106B, TMEM106C, TMEM107, TMEM108, TMEM109, TMEM114, TMEM115, TMEM116, TMEM117, TMEM119, TMEM120B, TMEM121, TMEM121B, TMEM123, TMEM126A, TMEM126B, TMEM127, TMEM128, TMEM129, TMEM130, TMEM131,
TMEM131L, TMEM132A, TMEM132B, TMEM132C, TMEM132D, TMEM132E, TMEM132E-DT, TMEM134, TMEM138, TMEM139, TMEM140, TMEM141, TMEM143, TMEM144, TMEM145, TMEM147, TMEM14A, TMEM14B, TMEM14C, TMEM150A, TMEM151A, TMEM151B, TMEM156, TMEM160, TMEM161A,
TMEM161B, TMEM163, TMEM164, TMEM165, TMEM168, TMEM169, TMEM17, TMEM170A, TMEM170B, TMEM175, TMEM176A, TMEM176B, TMEM178A, TMEM179B, TMEM18, TMEM181, TMEM182, TMEM183A, TMEM184B, TMEM184C, TMEM187, TMEM190, TMEM192, TMEM196, TMEM200A,
TMEM200C, TMEM201, TMEM203, TMEM204, TMEM205, TMEM208, TMEM209, TMEM214, TMEM216, TMEM218, TMEM219, TMEM222, TMEM223, TMEM225, TMEM229A, TMEM229B, TMEM230, TMEM231, TMEM232, TMEM233, TMEM234, TMEM235, TMEM237, TMEM242, TMEM243,
TMEM245, TMEM248, TMEM25, TMEM252, TMEM253, TMEM254, TMEM255A, TMEM258, TMEM259, TMEM260, TMEM263, TMEM266, TMEM268, TMEM273, TMEM31, TMEM35A, TMEM35B, TMEM37, TMEM38A, TMEM38B, TMEM39A, TMEM39B, TMEM41A, TMEM41B, TMEM42,
TMEM43, TMEM44, TMEM45A, TMEM45B, TMEM47, TMEM50B, TMEM51, TMEM52B, TMEM53, TMEM54, TMEM59, TMEM59L, TMEM61, TMEM62, TMEM63B, TMEM63C, TMEM64, TMEM65, TMEM67, TMEM68, TMEM69, TMEM70, TMEM74, TMEM74B, TMEM78,
TMEM80, TMEM86B, TMEM87A, TMEM87B, TMEM88, TMEM8B, TMEM9, TMEM92, TMEM94, TMEM97, TMEM98, TMEM9B, TMF1, TMIE, TMIGD1, TMIGD2, TMLHE, TMOD1, TMOD2, TMOD3, TMPO, TMPPE, TMPRSS11A, TMPRSS11B, TMPRSS11F,
TMPRSS12, TMPRSS15, TMPRSS3, TMPRSS4, TMPRSS7, TMPRSS9, TMSB10, TMSB4X, TMSB4XP4, TMT1A, TMTC1, TMTC2, TMTC3, TMTC4, TMUB1, TMUB2, TMX1, TMX2, TMX3, TMX4, TNFAIP1, TNFAIP3, TNFAIP6, TNFRSF10B, TNFRSF11A,
TNFRSF11B, TNFRSF12A, TNFRSF13B, TNFRSF13C, TNFRSF14, TNFRSF17, TNFRSF19, TNFRSF1A, TNFRSF1B, TNFRSF21, TNFRSF25, TNFRSF6B, TNFRSF8, TNFRSF9, TNFSF10, TNFSF12, TNFSF13, TNFSF13B, TNFSF15, TNFSF18, TNFSF4, TNFSF9, TNIK, TNIP1, TNIP2,
TNIP3, TNK1, TNK2, TNKS, TNKS2, TNMD, TNN, TNNI1, TNNI2, TNNI3K, TNP1, TNP2, TNPO1, TNPO2, TNPO3, TNR, TNRC18, TNRC6A, TNRC6B, TNRC6C, TNS1, TNS2, TNS3, TNS4, TOB1,
TOB2, TOE1, TOGARAM1, TOGARAM2, TOLLIP, TOM1, TOM1L1, TOM1L2, TOMM20, TOMM22, TOMM34, TOMM40, TOMM40L, TOMM5, TOMM7, TOMM70, TONSL, TOP1, TOP1MT, TOP2A, TOP2B, TOP3A, TOP6BL, TOPAZ1, TOPBP1,
TOPORS, TOR1A, TOR1AIP1, TOR1AIP2, TOR1B, TOR3A, TOR4A, TOX3, TOX4, TP53, TP53AIP1, TP53BP1, TP53BP2, TP53I11, TP53I13, TP53I3, TP53INP1, TP53INP2, TP53RK, TP63, TP73, TPBG, TPCN1, TPCN2, TPD52,
TPD52L2, TPD52L3, TPGS1, TPGS2, TPH1, TPH2, TPI1, TPK1, TPM1, TPM2, TPM3, TPM4, TPMT, TPP1, TPP2, TPPP, TPPP2, TPR, TPRA1, TPRG1, TPRG1L, TPRKB, TPRN, TPRX1, TPSD1,
TPST1, TPT1, TPTE2, TPX2, TRA2A, TRA2B, TRABD, TRABD2A, TRAF1, TRAF2, TRAF3, TRAF3IP2, TRAF3IP3, TRAF4, TRAF5, TRAF6, TRAF7, TRAFD1, TRAIP, TRAK1, TRAK2, TRAM1, TRAM2, TRANK1, TRAP1,
TRAPPC1, TRAPPC10, TRAPPC11, TRAPPC12, TRAPPC13, TRAPPC14, TRAPPC2, TRAPPC2L, TRAPPC3, TRAPPC4, TRAPPC6A, TRAPPC6B, TRAPPC8, TRAPPC9, TRARG1, TRDMT1, TREM2, TREML1, TREML2, TREML4, TRERF1, TREX1, TRH, TRIAP1, TRIB1,
TRIB2, TRIB3, TRIM11, TRIM13, TRIM14, TRIM17, TRIM2, TRIM22, TRIM23, TRIM24, TRIM25, TRIM26, TRIM27, TRIM28, TRIM3, TRIM32, TRIM33, TRIM35, TRIM36, TRIM37, TRIM38, TRIM4, TRIM41, TRIM42, TRIM43,
TRIM44, TRIM46, TRIM49C, TRIM5, TRIM50, TRIM51, TRIM52, TRIM55, TRIM56, TRIM58, TRIM59, TRIM60, TRIM61, TRIM62, TRIM63, TRIM64C, TRIM65, TRIM66, TRIM67, TRIM68, TRIM69, TRIM7, TRIM71, TRIM73, TRIM74,
TRIM8, TRIM9, TRIML1, TRIML2, TRIO, TRIOBP, TRIP10, TRIP11, TRIP12, TRIP13, TRIP4, TRIP6, TRIR, TRIT1, TRMT1, TRMT10A, TRMT10B, TRMT10C, TRMT11, TRMT112, TRMT13, TRMT1L, TRMT2A, TRMT2B, TRMT5,
TRMT6, TRMT61A, TRMT61B, TRMT9B, TRNAU1AP, TRNT1, TRO, TROAP, TRPA1, TRPC1, TRPC4AP, TRPC5, TRPC7, TRPM1, TRPM2, TRPM3, TRPM6, TRPM7, TRPM8, TRPS1, TRPT1, TRPV2, TRPV4, TRPV6, TRRAP,
TRUB1, TRUB2, TSACC, TSC1, TSC2, TSC22D1, TSC22D2, TSC22D3, TSC22D4, TSEN15, TSEN2, TSEN54, TSFM, TSG101, TSGA10, TSHR, TSHZ1, TSHZ2, TSHZ3, TSKS, TSKU, TSLIG1, TSLIG2, TSLIG3A, TSLIG3B,
TSLIG3C, TSN, TSNARE1, TSNAX, TSNAXIP1, TSPAN1, TSPAN12, TSPAN13, TSPAN14, TSPAN15, TSPAN17, TSPAN18, TSPAN2, TSPAN3, TSPAN31, TSPAN32, TSPAN33, TSPAN5, TSPAN7, TSPAN8, TSPAN9, TSPEAR, TSPO, TSPOAP1, TSPYL1,
TSPYL2, TSPYL4, TSPYL5, TSPYL6, TSR1, TSR2, TSR3, TSSC4, TSSK2, TSSK3, TSSK4, TST, TSTD1, TSTD2, TTBK1, TTBK2, TTC1, TTC12, TTC13, TTC14, TTC16, TTC17, TTC19, TTC21A, TTC21B,
TTC22, TTC23, TTC23L, TTC24, TTC27, TTC3, TTC31, TTC32, TTC33, TTC38, TTC39A, TTC39B, TTC39C, TTC4, TTC5, TTC7A, TTC7B, TTC8, TTC9, TTC9B, TTC9C, TTF1, TTF2, TTI2, TTK,
TTL, TTLL1, TTLL10, TTLL11, TTLL12, TTLL13, TTLL2, TTLL4, TTLL5, TTLL6, TTLL7, TTLL8, TTLL9, TTN, TTPAL, TTR, TTYH1, TTYH2, TTYH3, TUB, TUBA1A, TUBA1B, TUBA1C, TUBA3C, TUBA3E,
TUBA4A, TUBA8, TUBAL3, TUBB, TUBB1, TUBB2A, TUBB3, TUBB4A, TUBB4B, TUBB6, TUBB8, TUBD1, TUBE1, TUBG1, TUBG2, TUBGCP2, TUBGCP3, TUBGCP4, TUBGCP5, TUBGCP6, TUFM, TUFT1, TULP1, TULP3, TULP4,
TUSC1, TUSC2, TUSC3, TUT1, TUT4, TUT7, TVP23A, TVP23C, TWF1, TWF2, TWNK, TWSG1, TXLNA, TXLNB, TXLNG, TXN, TXN2, TXNDC11, TXNDC15, TXNDC16, TXNDC17, TXNDC2, TXNDC5, TXNDC8, TXNDC9,
TXNIP, TXNL1, TXNL4A, TXNL4B, TXNRD1, TXNRD2, TXNRD3, TYK2, TYMS, TYMSOS, TYRO3, TYROBP, TYSND1, TYW1, TYW2, TYW3, TYW5, U2AF1, U2AF1L4, U2AF2, U2SURP, UAP1, UAP1L1, UBA1, UBA2,
UBA3, UBA5, UBA52, UBA6, UBA7, UBAC1, UBAC2, UBALD1, UBALD2, UBAP1, UBAP2, UBAP2L, UBASH3A, UBASH3B, UBB, UBC, UBE2A, UBE2B, UBE2C, UBE2D1, UBE2D2, UBE2D3, UBE2D4, UBE2E1, UBE2E2,
UBE2E3, UBE2F, UBE2G1, UBE2H, UBE2I, UBE2J1, UBE2K, UBE2L3, UBE2L6, UBE2M, UBE2N, UBE2NL, UBE2O, UBE2Q1, UBE2Q2, UBE2QL1, UBE2R2, UBE2S, UBE2T, UBE2U, UBE2V1, UBE2V2, UBE2W, UBE2Z, UBE3A,
UBE3B, UBE3C, UBE3D, UBE4A, UBE4B, UBFD1, UBIAD1, UBL3, UBL4A, UBL4B, UBL5, UBL7, UBLCP1, UBN1, UBN2, UBP1, UBQLN1, UBQLN2, UBQLN4, UBR1, UBR2, UBR3, UBR4, UBR5, UBR7,
UBTD2, UBTF, UBXN10, UBXN11, UBXN2A, UBXN4, UBXN6, UBXN7, UCHL1, UCHL3, UCHL5, UCK1, UCK2, UCKL1, UCMA, UCN, UCN3, UCP1, UCP2, UCP3, UEVLD, UFC1, UFD1, UFL1, UFM1,
UFSP1, UFSP2, UGCG, UGDH, UGGT1, UGGT2, UGP2, UGT2A1, UGT2A3, UGT2B10, UGT2B11, UGT2B15, UGT2B17, UGT2B28, UGT2B4, UGT2B7, UGT8, UHMK1, UHRF2, UIMC1, ULBP1, ULBP2, ULK1, ULK2, ULK3,
ULK4, UMODL1-AS1, UMPS, UNC119, UNC13A, UNC13B, UNC13C, UNC45A, UNC50, UNC5A, UNC5B, UNC5C, UNC5D, UNC79, UNC80, UNC93A, UNC93B1, UNG, UNK, UPF1, UPF2, UPF3A, UPF3B, UPK1A, UPK1B,
UPK3A, UPK3B, UPRT, UQCC1, UQCC2, UQCC3, UQCC4, UQCC5, UQCC6, UQCR10, UQCR11, UQCRB, UQCRC1, UQCRC2, UQCRFS1, UQCRH, UQCRQ, URAD, URB1, URGCP, URI1, URM1, UROC1, UROD, UROS,
USB1, USE1, USF1, USF2, USF3, USH1C, USH1G, USO1, USP1, USP10, USP11, USP12, USP13, USP14, USP15, USP16, USP18, USP19, USP2, USP20, USP21, USP22, USP24, USP25, USP28,
USP29, USP3, USP30, USP31, USP32, USP33, USP34, USP35, USP36, USP37, USP38, USP39, USP4, USP40, USP42, USP43, USP44, USP45, USP46, USP47, USP48, USP49, USP5, USP50, USP53,
USP54, USP6, USP6NL, USP7, USP8, USP9X, USP9Y, USPL1, UST, UTP11, UTP14A, UTP14C, UTP18, UTP20, UTP23, UTP25, UTP3, UTP4, UTP6, UTRN, UTS2, UTS2B, UTY, UVRAG, UVSSA,
UXS1, UXT, VAC14, VAMP1, VAMP2, VAMP3, VAMP4, VAMP5, VAMP7, VAMP8, VANGL2, VAPA, VAPB, VARS2, VASH1, VASH2, VASP, VAT1, VAT1L, VAV1, VAV2, VAV3, VAX2, VBP1, VCAM1,
VCAN, VCF1, VCF2, VCL, VCP, VCPIP1, VCPKMT, VDAC1, VDAC2, VDAC3, VEGFA, VEGFB, VEGFD, VENTX, VEPH1, VEZF1, VEZT, VGF, VGLL2, VGLL3, VGLL4, VHL, VIL1, VILL, VIM,
VIP, VIPAS39, VIPR1, VIRMA, VIT, VKORC1, VKORC1L1, VLDLR, VMA12, VMA21, VMA22, VMO1, VMP1, VN1R1, VN1R2, VNN1, VNN3P, VOPP1, VPREB1, VPS13A, VPS13B, VPS13C, VPS13D, VPS16, VPS18,
VPS25, VPS26A, VPS26B, VPS26C, VPS28, VPS29, VPS33A, VPS33B, VPS35, VPS35L, VPS36, VPS37A, VPS37B, VPS37C, VPS37D, VPS39, VPS41, VPS45, VPS4A, VPS4B, VPS50, VPS51, VPS52, VPS53, VPS72,
VPS8, VPS9D1, VRK1, VRK3, VRTN, VSIG1, VSIG10L, VSIG4, VSIG8, VSNL1, VSTM1, VSTM2A, VSTM2L, VSTM4, VSTM5, VSX2, VTA1, VTI1A, VTI1B, VWA1, VWA2, VWA3A, VWA3B, VWA5A, VWA5B1,
VWA5B2, VWA8, VWC2, VWCE, VWDE, VWF, VXN, WAC, WAPL, WARS1, WAS, WASF1, WASF2, WASF3, WASH4P, WASH6P, WASHC2A, WASHC3, WASHC4, WASHC5, WASL, WBP1, WBP11, WBP1L, WBP2,
WBP2NL, WBP4, WDCP, WDFY1, WDFY2, WDFY3, WDFY4, WDPCP, WDR1, WDR11, WDR12, WDR13, WDR17, WDR18, WDR19, WDR20, WDR24, WDR25, WDR26, WDR27, WDR3, WDR31, WDR33, WDR36, WDR37,
WDR4, WDR41, WDR43, WDR44, WDR45, WDR45B, WDR46, WDR47, WDR48, WDR49, WDR53, WDR54, WDR55, WDR59, WDR5B, WDR6, WDR62, WDR7, WDR70, WDR72, WDR73, WDR74, WDR75, WDR76, WDR77,
WDR81, WDR82, WDR83, WDR83OS, WDR86, WDR87, WDR88, WDR90, WDR91, WDR93, WDR97, WDTC1, WEE2, WFDC1, WFDC3, WFDC5, WFDC9, WFIKKN1, WFIKKN2, WFS1, WHAMM, WHR1, WHRN, WIF1, WIPF2,
WIPF3, WIPI1, WIPI2, WIZ, WNK1, WNK2, WNK4, WNT10B, WNT16, WNT2, WNT3A, WNT5B, WNT6, WNT7B, WNT8A, WNT9A, WRAP53, WRAP73, WRN, WRNIP1, WSB1, WSB2, WSCD1, WSCD2, WTAP,
WWC1, WWC2, WWC3, WWOX, WWP1, WWP2, WWTR1, XAF1, XAGE2, XAGE3, XAGE5, XBP1, XDH, XIAP, XIRP1, XIRP2, XK, XKR3, XKR4, XKR6, XKR7, XKR8, XKR9, XKRX, XPA,
XPC, XPNPEP1, XPNPEP2, XPNPEP3, XPO1, XPO4, XPO5, XPO6, XPO7, XPOT, XPR1, XRCC1, XRCC3, XRCC4, XRCC5, XRCC6, XRN1, XRN2, XRRA1, XTBD1, XYLB, XYLT1, XYLT2, YAE1, YAF2,
YAP1, YARS1, YARS2, YBEY, YBX1, YBX3, YEATS2, YEATS4, YES1, YG018, YI025, YI029, YIF1A, YIF1B, YIPF1, YIPF2, YIPF3, YIPF4, YIPF5, YIPF6, YIPF7, YJU2, YJU2B, YK004, YK019,
YKT6, YLPM1, YME1L1, YO026, YOD1, YP010, YPEL1, YPEL2, YPEL3, YPEL4, YPEL5, YQ037, YRDC, YS003, YS045, YTHDC1, YTHDC2, YTHDF1, YTHDF2, YU007, YWHAB, YWHAE, YWHAG, YWHAH, YWHAH-AS1,
YWHAQ, YWHAZ, YY1, YY1AP1, ZAP70, ZAR1L, ZBED1, ZBED10P, ZBED11, ZBED2, ZBED4, ZBED5, ZBED8, ZBED8L, ZBP1, ZBTB1, ZBTB10, ZBTB11, ZBTB14, ZBTB16, ZBTB17, ZBTB18, ZBTB2, ZBTB20, ZBTB21,
ZBTB22, ZBTB24, ZBTB25, ZBTB26, ZBTB3, ZBTB33, ZBTB34, ZBTB35, ZBTB37, ZBTB38, ZBTB39, ZBTB4, ZBTB41, ZBTB42, ZBTB43, ZBTB44, ZBTB45, ZBTB46, ZBTB47, ZBTB48, ZBTB49, ZBTB5, ZBTB6, ZBTB7A, ZBTB7B,
ZBTB7C, ZBTB8A, ZBTB9, ZC2HC1A, ZC2HC1B, ZC2HC1C, ZC3H11A, ZC3H11D, ZC3H12A, ZC3H12C, ZC3H13, ZC3H14, ZC3H15, ZC3H18, ZC3H3, ZC3H4, ZC3H6, ZC3H7A, ZC3H7B, ZC3H8, ZC3HAV1, ZC3HC1, ZC4H2, ZCCHC10, ZCCHC12,
ZCCHC14, ZCCHC17, ZCCHC2, ZCCHC24, ZCCHC3, ZCCHC4, ZCCHC7, ZCCHC8, ZCCHC9, ZCRB1, ZCWPW1, ZCWPW2, ZDBF2, ZDHHC1, ZDHHC11, ZDHHC11B, ZDHHC12, ZDHHC13, ZDHHC14, ZDHHC15, ZDHHC16, ZDHHC17, ZDHHC18, ZDHHC19, ZDHHC2,
ZDHHC20, ZDHHC21, ZDHHC22, ZDHHC23, ZDHHC24, ZDHHC3, ZDHHC4, ZDHHC5, ZDHHC6, ZDHHC7, ZDHHC8, ZDHHC9, ZEB1, ZEB2, ZER1, ZFAND1, ZFAND2A, ZFAND2B, ZFAND3, ZFAND4, ZFAND5, ZFAND6, ZFC3H1, ZFHX2, ZFHX3,
ZFHX4, ZFP1, ZFP14, ZFP2, ZFP28, ZFP3, ZFP30, ZFP36, ZFP36L1, ZFP36L2, ZFP37, ZFP41, ZFP42, ZFP62, ZFP64, ZFP69, ZFP69B, ZFP82, ZFP90, ZFP91, ZFPL1, ZFPM1, ZFPM2, ZFR, ZFR2,
ZFTRAF1, ZFX, ZFY, ZFYVE1, ZFYVE16, ZFYVE19, ZFYVE21, ZFYVE26, ZFYVE27, ZFYVE28, ZFYVE9, ZG16, ZG16B, ZGLP1, ZGPAT, ZGRF1, ZHX1, ZHX2, ZHX3, ZIC1, ZIC2, ZIC3, ZIC4, ZIC5, ZIK1,
ZIM3, ZKSCAN1, ZKSCAN3, ZKSCAN4, ZKSCAN5, ZKSCAN7, ZKSCAN8, ZMAT1, ZMAT2, ZMAT3, ZMAT5, ZMIZ1, ZMIZ2, ZMPSTE24, ZMYM1, ZMYM2, ZMYM3, ZMYM4, ZMYM5, ZMYM6, ZMYND10, ZMYND11, ZMYND19, ZMYND8, ZNF100,
ZNF101, ZNF106, ZNF112, ZNF114, ZNF117, ZNF12, ZNF124, ZNF132, ZNF133, ZNF134, ZNF135, ZNF136, ZNF14, ZNF140, ZNF141, ZNF142, ZNF143, ZNF146, ZNF148, ZNF154, ZNF155, ZNF157, ZNF16, ZNF160, ZNF165,
ZNF169, ZNF17, ZNF174, ZNF175, ZNF177, ZNF18, ZNF180, ZNF181, ZNF182, ZNF184, ZNF185, ZNF189, ZNF19, ZNF195, ZNF197, ZNF2, ZNF20, ZNF200, ZNF205, ZNF207, ZNF211, ZNF212, ZNF213, ZNF214, ZNF217,
ZNF219, ZNF22, ZNF222, ZNF223, ZNF224, ZNF226, ZNF227, ZNF23, ZNF230, ZNF232, ZNF233, ZNF235, ZNF236, ZNF239, ZNF24, ZNF248, ZNF25, ZNF250, ZNF251, ZNF254, ZNF256, ZNF257, ZNF26, ZNF263, ZNF264,
ZNF266, ZNF267, ZNF268, ZNF273, ZNF274, ZNF275, ZNF276, ZNF28, ZNF280A, ZNF280C, ZNF280D, ZNF281, ZNF282, ZNF284, ZNF286A, ZNF287, ZNF292, ZNF296, ZNF3, ZNF30, ZNF300, ZNF302, ZNF304, ZNF317, ZNF318,
ZNF32, ZNF320, ZNF322, ZNF324, ZNF326, ZNF329, ZNF331, ZNF333, ZNF334, ZNF335, ZNF337, ZNF33B, ZNF34, ZNF341, ZNF343, ZNF345, ZNF346, ZNF347, ZNF35, ZNF354A, ZNF354B, ZNF354C, ZNF358, ZNF362, ZNF365,
ZNF366, ZNF367, ZNF37A, ZNF382, ZNF383, ZNF384, ZNF385A, ZNF385B, ZNF385D, ZNF391, ZNF394, ZNF396, ZNF397, ZNF398, ZNF404, ZNF407, ZNF408, ZNF41, ZNF410, ZNF414, ZNF415, ZNF416, ZNF417, ZNF418, ZNF419,
ZNF420, ZNF423, ZNF426, ZNF428, ZNF429, ZNF430, ZNF431, ZNF436, ZNF438, ZNF439, ZNF44, ZNF441, ZNF442, ZNF443, ZNF444, ZNF445, ZNF446, ZNF449, ZNF45, ZNF451, ZNF454, ZNF460, ZNF461, ZNF462, ZNF467,
ZNF470, ZNF471, ZNF473, ZNF474, ZNF479, ZNF48, ZNF480, ZNF483, ZNF485, ZNF487, ZNF488, ZNF490, ZNF491, ZNF496, ZNF497, ZNF500, ZNF501, ZNF502, ZNF503, ZNF507, ZNF510, ZNF511, ZNF512, ZNF512B, ZNF513,
ZNF514, ZNF516, ZNF518B, ZNF519, ZNF521, ZNF524, ZNF526, ZNF527, ZNF528, ZNF529, ZNF530, ZNF532, ZNF536, ZNF540, ZNF541, ZNF543, ZNF544, ZNF546, ZNF547, ZNF548, ZNF549, ZNF550, ZNF551, ZNF552, ZNF554,
ZNF555, ZNF557, ZNF558, ZNF559, ZNF561, ZNF562, ZNF563, ZNF565, ZNF566, ZNF567, ZNF569, ZNF57, ZNF570, ZNF572, ZNF573, ZNF574, ZNF575, ZNF576, ZNF577, ZNF579, ZNF580, ZNF581, ZNF582, ZNF583, ZNF584,
ZNF585B, ZNF586, ZNF587, ZNF587B, ZNF589, ZNF592, ZNF593, ZNF594, ZNF595, ZNF596, ZNF597, ZNF598, ZNF599, ZNF600, ZNF605, ZNF607, ZNF608, ZNF609, ZNF610, ZNF611, ZNF613, ZNF614, ZNF615, ZNF618, ZNF619,
ZNF620, ZNF621, ZNF622, ZNF623, ZNF624, ZNF626, ZNF627, ZNF629, ZNF638, ZNF639, ZNF641, ZNF644, ZNF646, ZNF648, ZNF649, ZNF652, ZNF653, ZNF654, ZNF655, ZNF66, ZNF660, ZNF662, ZNF664, ZNF665, ZNF667,
ZNF668, ZNF669, ZNF670, ZNF671, ZNF672, ZNF674, ZNF677, ZNF678, ZNF679, ZNF680, ZNF682, ZNF683, ZNF687, ZNF688, ZNF689, ZNF69, ZNF692, ZNF695, ZNF696, ZNF697, ZNF699, ZNF7, ZNF70, ZNF700, ZNF701,
ZNF703, ZNF704, ZNF706, ZNF707, ZNF708, ZNF709, ZNF71, ZNF710, ZNF711, ZNF713, ZNF714, ZNF717, ZNF721, ZNF726, ZNF736, ZNF738, ZNF74, ZNF740, ZNF746, ZNF747, ZNF749, ZNF750, ZNF75A, ZNF75D, ZNF76,
ZNF764, ZNF766, ZNF768, ZNF77, ZNF770, ZNF771, ZNF773, ZNF776, ZNF777, ZNF778, ZNF780A, ZNF780B, ZNF782, ZNF783, ZNF784, ZNF786, ZNF787, ZNF789, ZNF79, ZNF790, ZNF791, ZNF792, ZNF799, ZNF8, ZNF80,
ZNF800, ZNF804A, ZNF804B, ZNF805, ZNF808, ZNF81, ZNF813, ZNF814, ZNF816, ZNF821, ZNF823, ZNF827, ZNF83, ZNF830, ZNF831, ZNF837, ZNF839, ZNF84, ZNF841, ZNF844, ZNF85, ZNF852, ZNF860, ZNF862, ZNF875,
ZNF891, ZNF90, ZNF91, ZNF92, ZNFX1, ZNG1A, ZNG1B, ZNG1E, ZNG1F, ZNHIT1, ZNHIT3, ZNHIT6, ZNRD2, ZNRF1, ZNRF2, ZNRF3, ZNRF4, ZP2, ZP3, ZP4, ZPR1, ZRANB1, ZRANB2, ZRANB3, ZRSR2,
ZSCAN1, ZSCAN12, ZSCAN16, ZSCAN18, ZSCAN2, ZSCAN20, ZSCAN21, ZSCAN22, ZSCAN23, ZSCAN29, ZSCAN30, ZSCAN31, ZSCAN32, ZSCAN4, ZSCAN5A, ZSCAN5B, ZSCAN5C, ZSCAN9, ZSWIM1, ZSWIM2, ZSWIM5, ZSWIM6, ZSWIM7, ZSWIM8, ZUP1,
ZW10, ZWILCH, ZWINT, ZXDA, ZXDB, ZXDC, ZYG11B, ZYX, ZZEF1, ZZZ3
